# Malignant Bowel Obstruction

Organism: Homo sapiens
Source: DisGeNET, all sources
Class: Anatomical Abnormality

Score below 0.1, mostly text-mined (6):
CALCR CEACAM5 CEACAM3 CEACAM7 PSG2 SST

UMLS: C3888580
